Fc receptor mediated stimulatory signaling pathway
Rattus norvegicus, Gene Ontology annotations

The series of molecular signals generated as a consequence of a the binding of the Fc portion of an immunoglobulin by an Fc receptor capable of activating or perpetuating an immune response. The Fc portion of an immunoglobulin is its C-terminal constant region.

Identifier: GO:0002431
Synonyms: Fc receptor mediated stimulatory signalling pathway; Fc-receptor mediated stimulatory signaling pathway
Parent terms: is a immune response-activating cell surface receptor signaling pathway
Child terms with annotated genes: Fc-gamma receptor signaling pathway involved in phagocytosis (4); positive regulation of mast cell activation by Fc-epsilon receptor signaling pathway (1)
Aspect: biological process
Evidence codes: IBA biological aspect of ancestor; ISO sequence orthology; ISS sequence or structural similarity

Genes annotated directly (2):
- Fcer1g (Fc epsilon receptor Ig): acts upstream of or within, ISO
- Lyn (LYN proto-oncogene, Src family tyrosine kinase): involved in, ISS; IBA; ISO

Further genes annotated to more specific terms (5):
Fcer2, Ifng, Myo1g, Nos2, Nr4a3
